Organism: Drosophila melanogaster
Source: Alliance of Genome Resources disease annotations
Evidence codes: IEA electronic annotation

Associated genes (1):
- CAH1 (Carbonic anhydrase 1): implicated via orthology, IEA based on CA2 (Hsa)

Disease: autoimmune pancreatitis
An autoimmune disease of endocrine system that is located in the pancreas.
Identifier: DOID:0040091
Synonyms: Idiopathic Duct-centric Pancreatitis; IgG4-related Pancreatitis
Parent terms: is a chronic pancreatitis; is a autoimmune disease of endocrine system
